# Brwd1

Organism: Mus musculus
Source: miEAA, TransmiR Transcription factors precursor

microRNAs (3):
- mmu-mir-3088
- mmu-mir-5103
- mmu-mir-6236
